Pathway: phosphatidylglycerol biosynthesis I (plastidic)
Species: Mus musculus
Database: MouseCyc, ConsensusPathDB

Genes (13):
- Gpam (glycerol-3-phosphate acyltransferase, mitochondrial)
- Gpat3 (glycerol-3-phosphate acyltransferase 3)
- Agpat3 (1-acylglycerol-3-phosphate O-acyltransferase 3)
- Cds1 (CDP-diacylglycerol synthase 1)
- Agpat5 (1-acylglycerol-3-phosphate O-acyltransferase 5)
- Agpat1 (1-acylglycerol-3-phosphate O-acyltransferase 1)
- Agpat2 (1-acylglycerol-3-phosphate O-acyltransferase 2)
- Gpat4 (glycerol-3-phosphate acyltransferase 4)
- Cds2 (CDP-diacylglycerol synthase 2)
- Agpat4 (1-acylglycerol-3-phosphate O-acyltransferase 4)
- Lpcat4 (lysophosphatidylcholine acyltransferase 4)
- Pgs1 (phosphatidylglycerophosphate synthase 1)
- Gpat2 (glycerol-3-phosphate acyltransferase 2, mitochondrial)
